Organism: Homo sapiens
Source: Harmonizome dataset TargetScan Predicted Nonconserved microRNA Targets
Set type: microRNA
Association: target gene-microRNA associations predicted using nonconserved miRNA seed sequences
Measurement: association by computational motif search

Genes (805):
C8orf58 TMCC1 DDX46 MED11 DALRD3 KMT5B LIN28B NEURL1B SIAH2 RPP30 PCCB PRDM6 AQP10 TNF SLC35F6 KCNJ6 ZNF596 TRMT6 CBLN3 CLEC9A SHISA2 ARRDC4 SRSF10 GAS2 TRAK2
CALCA CDC27 RPL10 PTPN21 MMP25 CTSS ALPK2 ADH7 MMS19 PRXL2A FTSJ1 CLEC12A IL20RA PCDH20 BATF3 SLC25A29 SHC2 FOXI1 DNAJB6 AJUBA FGD2 POMGNT1 PCSK1 CRB1 RSRC2
SPTLC2 RPSA CIRSR RBKS ARAP3 NCF4 NEFM POU5F2 ALOX15 UBE2D2 ALDH16A1 C4A SRFBP1 SAMHD1 MBOAT2 H2AZ2 AP5B1 HEATR3 HM13 DHX57 LRRC15 SART1 PAX7 EIF2B3 SYTL5
QPRT BMP8B NPSR1 GMEB1 ZNF714 BLZF1 NFE2L1 PPP4R3B FLI1 UCP3 FBXO4 C4B_2 WDR31 TCEANC2 LOXL4 APRG1 MISO1 SORD CACUL1 PPP4R1 SOAT2 FUT5 ATOX1 CCR2 C4B
SEMA4D ZNF77 FAM114A2 TUBGCP4 RAB3GAP1 CDC25A METTL2A LAS1L CNNM3 TIAL1 MEIOC ETV4 C1QL3 EPM2A SMO YBX3 KANK4 LINC02908 B3GALT6 DENND6A CPXM2 SLC66A1 SUSD2 SPTLC1 FRMD1
ARL16 NDUFA11 PTK6 ANXA9 NLRP5 SH3RF3 TSPAN17 CRK CRP B3GNT6 NME6 RNF43 ARHGEF12 LARS1 KREMEN1 BRD7 FUT6 ZNF566 LEP FZD8 MB21D2 CCDC85C C2orf15 FUT3 TUBAL3
KCNJ5 CEP250 XTBD1 HEG1 GRIP2 GTF2F1 FLT1 SLC39A3 TMC8 PDE7A RNF213 GCLM MPC2 NYAP2 OR51E2 MYO18B PNMA8B ELOC PLPP5 RNASEH2C POLR2L ZNF431 RAB42 RUSC1 SIRPA
IFIT3 KCTD20 ARTN LAT ATG7 TRIM52 OPA3 MSX2 ZNF114 RAB41 AHI1 CYBB MISP RHBDD1 EGLN3 INIP SLC37A1 APOF APH1B THY1 PPP1R12B NCR3LG1 CRTAP TEK UBXN7
NDOR1 BHMT2 RDH13 MRPS35 RIOK2 TMC5 FBLIM1 CC2D2A FKBP15 SMPD4 MAP3K9 MARVELD3 C10orf90 ECPAS CLEC17A TXNL4B DNAJA3 ZIK1 LIAS DHODH TRIM11 TMEM267 COL21A1 KEAP1 CCL17
OSGIN1 PKDCC IPO11 NCAPH2 DCDC2 NOL3 MFSD11 TADA3 NTRK3 SSR4 C22orf46P SEPTIN6 AGMO BSDC1 ANK2 PLEKHG2 SPON1 ZNF665 ALPG MTG2 TMC7 PRPF19 PHETA2 ALDH1A2 SLC35E4
ZNF491 PRMT2 GBP6 IQGAP3 VPS13B PNMA2 NDUFAF7 TNNT1 TNFSF14 SFT2D3 BRAP NOLC1 CCAR2 GATA4 ARG2 RTL5 MTRNR2L5 RHBDL2 RHO ADAT1 PDCD2 RNF112 HAPLN2 IDO1 KLF17
TMEM217 CYP3A4 STXBP1 SIGLEC10 PKLR GADL1 PLEKHA7 TSKU TMIGD2 AICDA CTSB KMO CMKLR2 ITGAL UTP23 PRRG4 SHPK ZIM3 PTGR2 RPUSD4 GPX8 IER5 UAP1L1 PIM3 MYO3A
OLAH GIMAP8 PLAG1 SLC25A10 AGMAT IL15RA ATP8B1 LPIN1 SRGAP1 MLLT10 MSH3 GTF2E1 GINS4 VPS41 GNGT2 BARX1 CDK5R2 MYT1 P3H4 TIPE3 USP49 SARS2 RNPS1 ZBTB21 MCUR1
MED17 SLX4 GNAZ PPIL2 PEX19 SNF8 RNF222 NHSL3 ZNHIT6 MTCP1 CD8A ZBED1 EID2B OLFML1 PALM3 TADA2B FUT7 TTC22 ZMIZ1 USP30 ZNF783 RAP1GAP KCNJ16 CPM TRMT2B
SPATA18 PLA2G2D SNN PDCD4 BCLAF3 SCN11A GMIP NXF1 CFTR DBF4 NCBP1 NFKBIB KLLN RSL1D1 ASXL1 ZXDC DDX17 SLC25A35 SUSD5 SEC24C GOLGA6L1 SLC35D4 LIMD1 PLEKHA5 GOLGA6L6
PGAP3 CDC20B RAB13 ANKS4B ZNF329 PLAAT1 LYRM4 TMEM141 KIAA0753 GNL3L COMT AP5S1 SARM1 SORCS2 ENTPD4 DENND2A RNF157 ATM ZSWIM1 TLE3 LOC100132146 FFAR4 KLK7 MARCHF5 VCPKMT
CYBC1 DNPEP BRWD1 TRANK1 CES2 HOXD4 ZDHHC5 GCLC PHF19 MED9 CD83 POFUT1 COMMD2 IFI27 TSTD3P DCLRE1C TRPC5 FAM81A MXD4 MRGBP PDZD7 GALM C17orf67 YPEL1 MTMR12
CACNB1 NFYB F2RL3 ZHX3 URM1 RPS6KA4 SNX9 SLC38A2 ALPK1 TBL1X ING3 HRG PLA2G12A CHMP4B SIRPD ZNF197 PHF20 ASTN1 BTN2A1 NSUN4 CCDC142 AMZ1 SLAMF7 SCRIB OCRL
KSR2 GPR17 CELF1 MYOZ3 ESPNL ACSL4 MUC13 CDK12 PFKFB3 IL1A MRAS ABLIM3 GALR1 TMBIM4 ZNF444 LNPK SPRING1 GRIPAP1 ZNF470 ADGRF2P POU6F1 TRIM10 INTS7 GSTT1 COL5A3
USP22 KLHL22 NRIP2 ZNF471 KCTD15 RAB29 SHROOM1 CFAP263 TBC1D10B SULT1A1 KLHL6 NOM1 FAM111B TTL CXorf38 KIF13B SYNC CLEC12B SGPL1 ZNF774 ZNF669 MCFD2 VIPAS39 POLR3A UQCR11
CCNB1 XDH ANKRD36B CYP1A2 ALKBH4 FAM168A KHDRBS3 GOLGA2 GRAMD1C DCAF16 ZNF480 CREB3 DBT ZNF705D SNRNP25 AARS2 B3GNT7 HAS3 MYOM3 GLI2 CEP19 P2RX7 PNOC DFFA SERF1B
SERF1A DLG2 SMCR8 KRT86 EFCAB14 DCTN5 CACFD1 GNAL FBXL18 SHROOM3 WWOX RBBP8NL FUT9 HSPA5 EVI5 CFAP184 ZNF518A YIPF1 APOBEC3B XRCC3 SRL BOD1 CD164 CES3 HTR2A
ERLIN1 CD1D LAMTOR3 CRTAM BTG2 MTRFR CD177 APOBEC3G ENPEP CYP19A1 FADS6 KALRN APOBEC3A TMEM132C POLK RBMS1 EIF1AX PAFAH1B2 CALHM4 FAM135B RAP2C SMCHD1 BTN2A2 KCNJ9 NUGGC
SNAP29 SFXN1 LRRC2 ZDHHC20 AMBP TTN ZNF512 TCTA RSPO1 ARSL TMEM185B RABIF ZNF594 IQCC ADAM12 WDR45 TRA2B CRISP1 TPK1 PTAFR LPIN3 PDGFB AGAP1 CES4A SPTY2D1
NASP ADPRH SOX2 LRRC20 STOM PDE1B ZNF337 MIS18BP1 GGA1 CSF3 CRISPLD2 TAP2 FAM107A FRAS1 ZNF333 KCNG4 LRRFIP2 FANCD2 COL26A1 RPL32 QSOX2 NAA80 CDC123 NXNL1 PPP1R1B
TSN KIAA0319L TBC1D25 PRDM2 EXOSC2 ZNF784 CSMD3 CACNA1E STK16 ORAI2 NAGA ARHGAP42 SPNS1 SNX31 ADAMTS6 LEMD2 PNPT1 ACTBL2 WFDC13 GAB2 CLEC4M ARHGEF39 PRDM14 PIK3IP1 ZNF705A
UTP20 MPPED2 ATP2A2 PABIR3 RABGEF1 RNF180 FGF1 VAV2 GRIA1 SPACDR SMAD4 TSPAN7 TSPAN5 DNAAF11 RFNG POTEM WDPCP GPR61 CYP27C1 BTBD3 SHQ1 FXYD6 BACE2 DNAJC6 METTL15
SLC17A5 PCDH10 XIAP RFC1 SEC14L1 NOL12 SIK2 THYN1 PITPNM1 DNHD1 ZNF264 ANO2 FNBP1 ARHGEF9 PAX1 IFT22 GPIHBP1 LRRC56 HNRNPH3 KCNA7 MTCL2 DTNBP1 TMEM40 CD300LD-AS1 RALA
WDR59 HLA-E NPTXR MYDGF FBXO10 MYO1F WAC SETD2 C1RL CFLAR TLCD2 PROM2 ADH4 NEFL NALF2 GCC1 BRD8 RAB1B PTGES JRKL MCTS1 GUF1 CCN4 RBM23 SRSF1
KLK11 CENPBD1P RIPOR2 BCL2L15 RPGRIP1L ZCCHC8 CCL19 SMKR1 PABPC1 NAA16 AADACL3 INHBB RAB9A DENND1A ZNF561 NKD1 DDHD1 TTPAL MYO9B FREM2 C19orf25 CDC7 ZNF629 CNTNAP5 SLC7A14
ZBTB6 RNF14 POU5F1B MCRS1 EVC NDUFAF5 KCNH8 SSR3 ZNF583 ZNF483 ZNF526 SLAIN2 PAFAH1B1 OTUD1 POU5F1 SLC7A4 PLEKHS1 TMEM132E FAM174B BPHL LIN28A ARSB ICMT ZNF652 FAM133A
GNG4 CYTH1 PABPC3 PTCHD1 RAB27A IL13RA1 FMN1 C21orf58 NBPF3 NAGS FZD7 OLFM4 MAN2A2 CYP4F3 DLD SLC60A1 KIT CHRNA5 PDE7B NT5DC1 CHST10 CYCS VAV3 GPR156 SERF2
MTURN MRM2 SIM2 EML4 CALCOCO2

Gene set: hsa-miR-4726-3p
Link: http://www.targetscan.org/cgi-bin/targetscan/vert_70/targetscan.cgi?mirg=hsa-miR-4726-3p
